Organism: Homo sapiens
Source: Orphanet rare diseases and associated genes

Associated genes (10):
- BRCA2 (BRCA2 DNA repair associated): candidate gene tested, (not yet assessed) PMID:15689453
- TRIP13 (thyroid hormone receptor interactor 13): disease-causing germline mutation(s) (loss of function), PMID:28553959
- DIS3L2 (DIS3 like 3'-5' exoribonuclease 2): major susceptibility factor
- GPC3 (glypican 3): biomarker tested, PMID:12085187 PMID:25366870
- REST (RE1 silencing transcription factor): major susceptibility factor, PMID:26551668
- WT1 (WT1 transcription factor): disease-causing somatic mutation(s) | major susceptibility factor
- TRIM28 (tripartite motif containing 28): disease-causing germline mutation(s), PMID:29912901 | disease-causing somatic mutation(s), PMID:29912901
- CTR9 (CTR9 component of Paf1/RNA polymerase II complex): disease-causing germline mutation(s), PMID:39293508 PMID:25099282
- H19 (H19 imprinted maternally expressed transcript): role in the phenotype
- POU6F2 (POU class 6 homeobox 2): major susceptibility factor

Disease: Nephroblastoma
A rare malignant renal tumor, typically affecting the pediatric population, characterized by an abnormal proliferation of cells that resemble the kidney cells of an embryo (metanephroma), leading to the term embryonal tumor.
Identifier: ORPHA:654
Parent terms: is a Genetic renal tumor; is a Rare renal tumor; is a Rare disorder potentially indicated for kidney transplant; is a Pediatric renal cancer
